Disease: familial retinoblastoma
Species: Drosophila melanogaster
Database: Alliance of Genome Resources disease annotations
Identifier: DOID:4648
Synonyms: familial retinoblastomas; hereditary retinoblastoma; hereditary retinoblastomas
Parent terms: is a retinoblastoma
Evidence codes: IEA electronic annotation

Associated genes (1):
- Rbf2 (Retinoblastoma-family protein 2): implicated via orthology, IEA based on RB1 (Hsa)
